Organism: Drosophila melanogaster
Source: FlyBase gene groups

Members (4):
Mco1, Mco3, Mco4, stw

Gene group: Multicopper oxidases (MCO)
Identifier: FBgg0000654
